# BL6548 (RAI1)

Organism: Homo sapiens
Source: Harmonizome dataset NURSA Protein Complexes
Set type: protein complex
Association: protein-protein complex associations by identification of protein in complex recovered using IP-MS
Measurement: protein complex by immuno-precipitation followed by mass spectrometry

Genes (129):
ACAT1, ACTB, ACTG2, ACTL6A, APOE, ARHGEF19, ARID1A, ARMC7, ATE1, CCT3, CCT8, CLTC, CLTCL1, CSF1R, DARS1, DCD, DDB1, DIDO1, DNAH5, DSG1, DSP, EEF1A1, EEF1A2, EEF1D, EEF1G,
EPRS1, ESCO2, EXOC4, FASN, FHL3, FLNA, FLNB, FUBP1, FUBP3, GCN1, GSTP1, GTF2I, GTF3C5, HCFC1, HDAC1, HLTF, HMG20A, HNRNPR, HNRNPU, HSD17B4, HSP90AA1, HSP90AB1, HSPA1A, HSPA1B, HSPA1L,
HSPA2, HSPA4, HSPA5, HSPA6, HSPA8, HSPB1, IARS1, LARS1, LMNA, LUZP1, LYZ, MAD1L1, MATR3, MORC4, NDRG1, NUCLEOLIN, NUMA1, P4HA1, P4HB, PARP1, PCBP1, PCBP2, PHF14, PHKG1, PKD1L3,
PLEC, PRDX1, PRKDC, PTS, RAB33B, RAI1, RALGAPA1, RARS1, RFC3, RIF1, RPL11, RPLP1, RPS19, RPS3, RPS3A, RUVBL1, RUVBL2, SACK1D, SACK1G, SAP30, SCYL2, SEC23B, SEC23IP, SF3B3, SGO2,
SMARCA4, SMARCB1, SMARCC1, SMARCC2, SMARCD1, SMARCE1, SPACA7, SPTAN1, SUPT5H, TARDBP, TBL1XR1, TBR1, TCP1, THEMIS, TJP1, TOP2A, TUBA1C, TUBA3E, TUBA4A, TUBB, TUBB2A, TUBB2B, TUBB3, TUBB4B, TUBB6,
U2AF1, UBQLN1, VARS1, VIM
